Rhipicephalus microplus: curated Gene Ontology annotations
Source: UniProt-GOA
Evidence codes: IDA direct assay; ISS sequence or structural similarity

copper chaperone activity (molecular function, GO:0016531)
- Q86LE5 (Antimicrobial peptide microplusin): enables, IDA PMID:14642886

iron ion binding (molecular function, GO:0005506)
- Q86LE5: enables, IDA PMID:14642886

metal chelating activity (molecular function, GO:0046911)
- Q86LE5: enables, IDA PMID:14642886

defense response to Gram-negative bacterium (biological process, GO:0050829)
- Q86LE4 (Defensin): involved in, ISS

defense response to Gram-positive bacterium (biological process, GO:0050830)
- Q86LE5: involved in, IDA PMID:14642886
- Q86LE4: involved in, ISS

defense response to fungus (biological process, GO:0050832)
- Q86LE5: involved in, IDA PMID:14642886

regulation of smooth muscle contraction (biological process, GO:0006940)
- P85044 (Periviscerokinin): involved in, ISS

extracellular region (cellular component, GO:0005576)
- P85044: located in, ISS
- Q86LE5: located in, IDA PMID:14642886
- Q86LE4: located in, IDA PMID:14642886
